# Narrow nasal bridge (HP:0000446)

Organism: Homo sapiens
Source: Enrichr library Human Phenotype Ontology
Set type: genes associated with a phenotype
Resource: http://www.human-phenotype-ontology.org/

Genes (15):
NDP, MMP2, GDF5, SCARF2, PORCN, RECQL4, ARID1B, NDN, COL3A1, SNRPN, PAX3, MED12, GJA1, SMARCA2, SHH
